Organism: Saccharomyces cerevisiae S288C
Source: Alliance of Genome Resources disease annotations
Evidence codes: IEA electronic annotation

Associated genes (1):
- COX12 (cytochrome c oxidase subunit VIb): implicated via orthology, IEA based on COX6B1 (Hsa)

Disease: mitochondrial complex IV deficiency nuclear type 7
A COX deficiency, benign infantile mitochondrial myopathy that has material basis in homozygous mutation in the COX6B1 gene on chromosome 19q13.12.
Identifier: DOID:0070494
Synonyms: MC4DN7
Parent terms: is a autosomal recessive disease; is a COX deficiency, benign infantile mitochondrial myopathy
